Transcription factor: ZNF275 (zinc finger protein 275)
Species: Homo sapiens
Database: ChEA3 tissue library, colon
Content: genes co-expressed with the factor in samples of this tissue

Co-expressed genes (300):
NUS1, NBPF8, PDPR, ITPRIPL2, PPP1R9B, PCBP2, CHSY1, CRTC3, CHSY3, GAPDHS, ADAM21, LL22NC03-80A10.6, MRPS31P4, SMURF1, ELOA, NUDT3, ZNF337, BICD2, PABPC4, RAB11FIP2, ZMYM4, SNX18, ELMO2, RP11-453E17.3, FAM91A1,
BRD3OS, RAP2C, API5, SH3BP5, ZNF629, ZFTA, CDK14, TUBGCP3, CRAMP1, AIDA, IDS, DFFBP1, PRRC2B, RIC1, SEPTIN2, RCN1, SLC41A1, CERS2, MDC1, PATL1, NBPF12, RAB40A, RP11-894J14.5, RHOQ, FHOD3,
ALX3, SKI, GALNT2, NEURL4, UBFD1, KPNA6, FLG, TEX21P, LARP1, KLRA1P, ANKRD18EP, MAML1, AGAP5, FAM231D, SMO, JAKMIP3, RP11-384K6.6, SLC25A1P5, SLC23A2, SLC71A2, R3HDM2, AGO2, OR2C3, CTD-2104P17.1, PTCHD3P1,
MTPN, TYW3, TBC1D14, RP11-403F21.4, ZFP90, BCOR, CPSF1P1, TSTD3P, RP13-512J5.1, MGAT2, CDRT15, EP400, STX2, NRDC, RP11-10K17.3, ATXN1L, NBPF15, SLC30A5, RP11-551L14.8, FAM27B, CTC-459F4.6, TPBGL, MTMR1, RAB28P5, ZRANB1,
LRRC37A6P, ZCCHC18, RP11-495P10.10, RIOX1, MAN2A2, KCNIP2, ZNF883, C16orf46, PRPF8, MC1R, HCFC1, AGAP6, GCSHP5, ADO, FOXK2, RP11-574K11.31, AC010547.9, AC213203.1, TK2, MAP2K1, BACE1, OTUD4, COL6A4P2, RP11-392E22.5, RP11-55J15.2,
ANKRD40, AC097374.2, UBQLN2, OR2A20P, RNF2P1, GFOD3P, HCG9P5, NBPF6, RP11-64D22.5, CEP170, RP11-266K4.1, ARK2N, CSNK2A1, NPPA, U82670.9, RP13-33H18.1, ADNP, TAF5L, SMURF2P1, XPO7, TAOK1, PCGF3, COQ10A, PRKAR1A, NOMO1,
RPL23AP64, ZFP92, PIP4K2B, FAM90A2P, YTHDF3, SLC6A17, AC093724.2, ZNF761, CDV3, NOTCH2, GANAB, PITPNA, TGFBR3L, VASH1, RFLNB, RP11-106M3.2, BTNL10P, ERLEC1P1, POM121C, DENND5A, SCAMP1, ANKRD52, GPR162, TRIM44, PCBP1,
AC009120.3, PFN1P6, RP11-763B22.3, EIF4ENIF1, PDPK2P, NFATC3, COX7BP1, FBP2, RP3-465N24.5, ADAM20P1, DERL1, LPCAT1, RP11-23J9.7, CDR2, OR7E38P, PSME4, DCAF5, PRDM4, STRIP1, ZKSCAN8, HMGB1P35, RHOXF1P1, RP11-690I21.3, MOB1A, MED28P7,
PAK2, FAM187A, RP11-481A20.10, PHF8, BP-2171C21.2, DCP1A, POM121, AC010642.2, SUV39H1, UPK1A, ASB1, OSTN, UBE2Z, CELF6, GUCY1A2, RPSAP41, RP4-777O23.3, FAM90A1, TRAF3, KHDRBS1, RP11-23J9.6, PRSS51, OGFRL1, PHF10, AC114737.3,
RP11-204M4.2, RP11-141C7.5, RANBP9, DLG5, MOSMO, PHF2, BCL9L, ULK4P2, RP11-50E11.2, KRT73, RP11-353N4.5, C1QTNF3-AMACR, TCP10L, WDR81, FOXN3, ZBTB32, MIS12, AGAP7P, ST3GAL1P1, RP11-403P17.5, SIGLEC22P, MIPEPP3, RP4-614O4.11, WNK1, OR6E1P,
SLC25A24P1, ABCC1, AL078584.1, SEC61A1, BEND3P3, AP002884.2, FAM86FP, TMED11P, CHD4, RP11-74M13.5, TBC1D26, AC073464.7, ZNF318, RFX7, SPEN, SMIM10L2B, ATMIN, HNRNPU, DCUN1D2, FBXO10, YAP1, RP11-214K3.25, AC073135.8, CICP6, CNOT6,
RP11-553K23.2, WDR26, RP5-937E21.8, UBA1, PRIM2, VPS11, OR2A1, HAPSTR1, ZC3H7A, RP11-119D9.4, PFN1P3, RP11-402G3.3, LARP6, PLEKHM2, RP11-295P9.13, GTF3C4, LRRC37A17P, QSOX2, DDN, CSNK1A1P1, RP11-369J21.13, GLIS2, ZNF137P, NIPA2P1, CTD-2313N18.7
